Organism: Danio rerio
Source: Gene Ontology annotations
Aspect: biological process
Evidence codes: IBA biological aspect of ancestor

Genes annotated directly: involved in, IBA (6):
acvr1ba, acvr1bb, acvr1c, acvr2bb, smad2, tgfbr2l

Further genes annotated to more specific terms (3):
gdf3, prex1, tdgf1

GO term: activin receptor signaling pathway
The series of molecular signals initiated by an extracellular ligand binding to an activin receptor on the surface of a target cell, and ending with the regulation of a downstream cellular process, e.g. transcription.
Identifier: GO:0032924
Synonyms: activin receptor signalling pathway
Parent terms: is a transforming growth factor beta receptor superfamily signaling pathway
Child terms with annotated genes: nodal signaling pathway (3)
